Organism: Mus musculus
Source: miEAA, GO Annotations indirect mature

microRNAs (4):
- mmu-miR-155-5p
- mmu-miR-1906
- mmu-miR-1969
- mmu-miR-3067-5p

microRNA set: membrane tubulation (GO:0097749)
